# proton motive force-driven plasma membrane ATP synthesis

Organism: Pseudomonas aeruginosa PAO1
Source: Gene Ontology annotations
Aspect: biological process
Evidence codes: IBA biological aspect of ancestor; IEA electronic annotation

The chemical reactions and pathways resulting in the formation of ATP driven by transport of protons across a plasma membrane to generate an electrochemical gradient (proton-motive force).

Genes annotated directly (2):
- atpB (ATP synthase subunit A): involved in, IBA
- atpG (ATP synthase subunit gamma): involved in, IEA

Identifier: GO:0042777
Parent terms: is a proton motive force-driven ATP synthesis
